# WHIM Syndrome

Organism: Rattus norvegicus
Source: Rat Genome Database disease ontology annotations
Evidence codes: ISO sequence orthology

Genes annotated directly (1):
- Cxcr4 (C-X-C motif chemokine receptor 4): ISO from ClinVar PMID:10400757

Identifier: DOID:9004715
Synonyms: warts, hypogammaglobulinemia, infections, and myelokathexis; warts, hypogammaglobulinemia, infections, and myelokathexis syndrome; warts-hypogammaglobulinemia-infections-myelokathexis syndrome; WHIM; WHIMS
Parent terms: is a neutropenia; is a primary immunodeficiency disease
Child terms with annotated genes: WHIM syndrome 1 (1)
